circadian regulation of translation (GO:0097167)
Homo sapiens, miEAA, GO Annotations indirect mature

microRNAs (208):
hsa-let-7b-5p, hsa-let-7e-5p, hsa-miR-1-3p, hsa-miR-103a-2-5p, hsa-miR-103a-3p, hsa-miR-107, hsa-miR-10b-3p, hsa-miR-1199-5p, hsa-miR-1227-5p, hsa-miR-1228-3p, hsa-miR-1229-3p, hsa-miR-1266-3p, hsa-miR-1277-5p, hsa-miR-128-1-5p, hsa-miR-128-2-5p, hsa-miR-1290, hsa-miR-133a-3p, hsa-miR-136-5p, hsa-miR-141-3p, hsa-miR-146b-3p, hsa-miR-146b-5p, hsa-miR-152-5p, hsa-miR-1539, hsa-miR-17-5p, hsa-miR-181a-5p,
hsa-miR-181b-5p, hsa-miR-181c-5p, hsa-miR-181d-5p, hsa-miR-1827, hsa-miR-186-5p, hsa-miR-18a-3p, hsa-miR-18b-3p, hsa-miR-197-3p, hsa-miR-1976, hsa-miR-21-5p, hsa-miR-2110, hsa-miR-218-5p, hsa-miR-221-3p, hsa-miR-222-3p, hsa-miR-2277-5p, hsa-miR-24-3p, hsa-miR-25-3p, hsa-miR-27b-5p, hsa-miR-28-3p, hsa-miR-29a-3p, hsa-miR-29b-2-5p, hsa-miR-29b-3p, hsa-miR-29c-3p, hsa-miR-302a-3p, hsa-miR-302b-3p,
hsa-miR-302b-5p, hsa-miR-302c-3p, hsa-miR-302d-3p, hsa-miR-302d-5p, hsa-miR-302e, hsa-miR-3074-3p, hsa-miR-30a-5p, hsa-miR-30b-5p, hsa-miR-30c-5p, hsa-miR-30d-5p, hsa-miR-30e-5p, hsa-miR-3133, hsa-miR-3147, hsa-miR-3150a-3p, hsa-miR-3167, hsa-miR-3175, hsa-miR-3187-3p, hsa-miR-3195, hsa-miR-32-5p, hsa-miR-335-5p, hsa-miR-34a-3p, hsa-miR-34a-5p, hsa-miR-34c-3p, hsa-miR-3613-3p, hsa-miR-363-3p,
hsa-miR-3664-3p, hsa-miR-367-3p, hsa-miR-3692-3p, hsa-miR-372-3p, hsa-miR-373-3p, hsa-miR-3929, hsa-miR-3942-5p, hsa-miR-3944-5p, hsa-miR-425-3p, hsa-miR-4260, hsa-miR-4269, hsa-miR-4281, hsa-miR-4303, hsa-miR-4305, hsa-miR-4323, hsa-miR-4325, hsa-miR-4425, hsa-miR-4433a-3p, hsa-miR-4435, hsa-miR-4444, hsa-miR-4450, hsa-miR-4468, hsa-miR-4478, hsa-miR-4479, hsa-miR-450a-2-3p,
hsa-miR-4514, hsa-miR-4524b-3p, hsa-miR-4529-5p, hsa-miR-4534, hsa-miR-4540, hsa-miR-4649-3p, hsa-miR-4653-3p, hsa-miR-4677-3p, hsa-miR-4692, hsa-miR-4695-5p, hsa-miR-4699-3p, hsa-miR-4701-5p, hsa-miR-4703-5p, hsa-miR-4706, hsa-miR-4715-5p, hsa-miR-4722-5p, hsa-miR-4742-5p, hsa-miR-4749-5p, hsa-miR-4768-3p, hsa-miR-483-3p, hsa-miR-484, hsa-miR-485-5p, hsa-miR-495-3p, hsa-miR-5004-3p, hsa-miR-507,
hsa-miR-5087, hsa-miR-5089-5p, hsa-miR-510-5p, hsa-miR-512-5p, hsa-miR-515-5p, hsa-miR-519a-3p, hsa-miR-519b-3p, hsa-miR-519c-3p, hsa-miR-519e-5p, hsa-miR-520a-3p, hsa-miR-520b-3p, hsa-miR-520c-3p, hsa-miR-520d-3p, hsa-miR-520e-3p, hsa-miR-548aa, hsa-miR-548ap-3p, hsa-miR-548as-3p, hsa-miR-548at-3p, hsa-miR-548ay-3p, hsa-miR-548s, hsa-miR-548t-3p, hsa-miR-552-5p, hsa-miR-555, hsa-miR-557, hsa-miR-5572,
hsa-miR-5580-3p, hsa-miR-561-3p, hsa-miR-5688, hsa-miR-5690, hsa-miR-5692a, hsa-miR-5692b, hsa-miR-5692c, hsa-miR-5699-5p, hsa-miR-5702, hsa-miR-571, hsa-miR-588, hsa-miR-590-5p, hsa-miR-6078, hsa-miR-614, hsa-miR-6165, hsa-miR-619-5p, hsa-miR-645, hsa-miR-6506-5p, hsa-miR-6514-5p, hsa-miR-6515-3p, hsa-miR-659-3p, hsa-miR-665, hsa-miR-6715a-3p, hsa-miR-6715b-5p, hsa-miR-6750-3p,
hsa-miR-6751-3p, hsa-miR-6762-5p, hsa-miR-6763-5p, hsa-miR-6771-5p, hsa-miR-6776-3p, hsa-miR-6777-5p, hsa-miR-6782-3p, hsa-miR-6793-3p, hsa-miR-6807-5p, hsa-miR-6808-5p, hsa-miR-6810-5p, hsa-miR-6811-3p, hsa-miR-6815-3p, hsa-miR-6840-3p, hsa-miR-6845-5p, hsa-miR-6857-5p, hsa-miR-6861-5p, hsa-miR-6875-3p, hsa-miR-6884-3p, hsa-miR-6884-5p, hsa-miR-6889-5p, hsa-miR-6893-5p, hsa-miR-7156-3p, hsa-miR-7160-5p, hsa-miR-7703,
hsa-miR-7977, hsa-miR-8064, hsa-miR-8082, hsa-miR-876-5p, hsa-miR-92a-3p, hsa-miR-92b-3p, hsa-miR-940, hsa-miR-95-5p
